negative regulation of steroid metabolic process
Homo sapiens, Harmonizome dataset GO Biological Process Annotations 2025

Any process that stops, prevents, or reduces the frequency, rate or extent of the chemical reactions and pathways involving steroids. (Gene Ontology, GO_0045939)

Link: http://amigo.geneontology.org/amigo/term/GO:0045939
Set type: biological process
Association: gene-biological process associations from curated gene annotations
Measurement: association by literature curation

Genes (7):
- ABCA2 (ATP binding cassette subfamily A member 2)
- BMP2 (bone morphogenetic protein 2)
- BMP5 (bone morphogenetic protein 5)
- NR0B1 (nuclear receptor subfamily 0 group B member 1)
- UGT1A1 (UDP glucuronosyltransferase family 1 member A1)
- UGT1A8 (UDP glucuronosyltransferase family 1 member A8)
- WNT4 (Wnt family member 4)
